Disease: cataract 17 multiple types
Species: Rattus norvegicus
Database: Alliance of Genome Resources disease annotations
Description: A cataract that has material basis in heterozygous or homozygous mutation in the beta-B1 crystallin gene (CRYBB1) on chromosome 22q12.
Identifier: DOID:0110270
Synonyms: CATARACT 17; CATARACT 17, MULTIPLE TYPES, WITH OR WITHOUT MICROCORNEA; Cataract, Congenital Nuclear, Autosomal Recessive 3; CATCN3; CRYBB1-RELATED DISORDER; CTRCT17
Parent terms: is a autosomal dominant disease; is a autosomal recessive disease; is a cataract; is a Hereditary Eye Diseases
Evidence codes: IEA electronic annotation

Associated genes (1):
- Crybb1 (crystallin, beta B1): implicated via orthology, IEA based on CRYBB1 (Hsa)
